# developmental and epileptic encephalopathy 2

Organism: Danio rerio
Source: Alliance of Genome Resources disease annotations
Evidence codes: IEA electronic annotation

A developmental and epileptic encephalopathy characterized by X-linked dominant inheritance of seizure onset in the first months of life, intellectual disability, and poor motor control that has material basis in mutation in the CDKL5 gene on chromosome Xp22.

Associated genes (1):
- cdkl5 (cyclin dependent kinase like 5): implicated via orthology, IEA based on CDKL5 (Hsa), Cdkl5 (Mmu); IEA based on CDKL5 (Hsa)

Identifier: DOID:0080467
Synonyms: atypical Rett Syndrome, CDKL5-related; CDKL5-RELATED DISORDER; DEE2; early infantile epileptic encephalopathy 2; EIEE2; ISSX2
Parent terms: is a early infantile epileptic encephalopathy; is a X-linked dominant disease; is a developmental and epileptic encephalopathy; is a Rett syndrome
